Phenotype: resistance to chemicals: increased (hygromycin B | paromomycin)
Species: Saccharomyces cerevisiae S288C
Database: Saccharomyces Genome Database phenotype annotations
Parent terms: is a resistance to chemicals: increased

Genes whose perturbation gives this phenotype (1):
- RDN25-1 (25S ribosomal RNA): unspecified, classical genetics PMID:8608449
